RO0317596-000
Homo sapiens, Probes & Drugs

Targets (9):
- ACOX1 (acyl-CoA oxidase 1): inhibitor; biochemical pActivity 6.34
- FN3KRP (fructosamine 3 kinase related protein): inhibitor; biochemical pActivity 5.9
- GSK3A (glycogen synthase kinase 3 alpha): inhibitor; biochemical pActivity 6.2
- GSK3B (glycogen synthase kinase 3 beta): inhibitor; biochemical pActivity 5.96
- MAPK1 (mitogen-activated protein kinase 1): inhibitor; biochemical pActivity 5.96
- NQO2 (N-ribosyldihydronicotinamide:quinone dehydrogenase 2): inhibitor; biochemical pActivity 5.8
- PDXK (pyridoxal kinase): inhibitor; biochemical pActivity 6.26
- PRKCB (protein kinase C beta): biochemical pActivity 5.4
- PRKCG (protein kinase C gamma): biochemical pActivity 5.4
